Organism: Homo sapiens
Source: Probes & Drugs

Targets (4):
- HDAC1 (histone deacetylase 1): biochemical pActivity 8.39; cellular pActivity 8.39
- HDAC2 (histone deacetylase 2): biochemical pActivity 8.39; cellular pActivity 8.39
- HDAC6 (histone deacetylase 6): cellular pActivity 7.05
- HDAC8 (histone deacetylase 8): biochemical pActivity 5.72; cellular pActivity 5.72

Compound: PD081544
